ADORA2A-AS1
Homo sapiens, miEAA, NPInter mature

microRNAs (25):
hsa-miR-103a-2-5p, hsa-miR-1224-3p, hsa-miR-1251-5p, hsa-miR-149-3p, hsa-miR-15b-5p, hsa-miR-16-1-3p, hsa-miR-195-3p, hsa-miR-20b-3p, hsa-miR-22-3p, hsa-miR-302a-3p, hsa-miR-302b-3p, hsa-miR-302d-3p, hsa-miR-3129-5p, hsa-miR-320b, hsa-miR-323a-3p, hsa-miR-328-3p, hsa-miR-372-3p, hsa-miR-373-3p, hsa-miR-424-5p, hsa-miR-485-3p, hsa-miR-497-3p, hsa-miR-503-3p, hsa-miR-520c-3p, hsa-miR-520d-5p, hsa-miR-520e-3p
